Organism: Homo sapiens
Source: miEAA, miRTarBase mature

microRNAs (26):
hsa-let-7b-5p hsa-let-7c-5p hsa-let-7e-5p hsa-miR-106a-5p hsa-miR-10a-5p hsa-miR-10b-5p hsa-miR-140-5p hsa-miR-16-5p hsa-miR-17-5p hsa-miR-186-5p hsa-miR-193b-3p hsa-miR-196a-5p hsa-miR-218-5p hsa-miR-25-3p hsa-miR-27b-3p hsa-miR-296-3p hsa-miR-324-5p hsa-miR-361-5p hsa-miR-381-3p hsa-miR-409-3p hsa-miR-484 hsa-miR-532-3p hsa-miR-615-3p hsa-miR-92a-3p hsa-miR-93-3p
hsa-miR-93-5p

microRNA set: PRPF8
